# leading strand elongation

Organism: Macaca mulatta
Source: Gene Ontology annotations
Aspect: biological process
Evidence codes: IBA biological aspect of ancestor

The process in which an existing DNA strand is extended continuously in a 5' to 3' direction by activities including the addition of nucleotides to the 3' end of the strand, complementary to an existing template, as part of DNA replication. Leading strand elongation proceeds in the same direction as the replication fork.

Genes annotated directly: involved in, IBA (4):
- PCNA (proliferating cell nuclear antigen)
- POLA1 (DNA polymerase alpha 1, catalytic subunit)
- POLE (DNA polymerase epsilon, catalytic subunit)
- POLE3 (DNA polymerase epsilon 3, accessory subunit)

Identifier: GO:0006272
Parent terms: is a DNA strand elongation involved in DNA replication
